# epidermal growth factor receptor activity

Organism: Bos taurus
Source: Gene Ontology annotations
Aspect: molecular function
Evidence codes: IEA electronic annotation

Combining with an epidermal growth factor receptor ligand and transmitting the signal across the plasma membrane to initiate a change in cell activity.

Genes annotated directly (2):
- EGFR (epidermal growth factor receptor): enables, IEA
- EFEMP1 (EGF containing fibulin extracellular matrix protein 1): enables, IEA

Identifier: GO:0005006
Synonyms: EGF receptor activity; EGFR; epidermal growth factor-activated receptor activity; TGF-alpha receptor activity; transforming growth factor-alpha receptor activity
Parent terms: is a transmembrane receptor protein tyrosine kinase activity
